Organism: Rattus norvegicus
Source: SMPDB, Enrichment Map gene sets
Note: members projected from human orthologs

Genes (29):
- Atp1a2 (ATPase Na+/K+ transporting subunit alpha 2)
- Slc7a7 (solute carrier family 7 member 7)
- Slc12a6 (solute carrier family 12, member 6)
- Atp1b2 (ATPase Na+/K+ transporting subunit beta 2)
- Slc1a1 (solute carrier family 1 member 1)
- Atp1b3 (ATPase Na+/K+ transporting subunit beta 3)
- Atp1a1 (ATPase Na+/K+ transporting subunit alpha 1)
- Scnn1g (sodium channel epithelial 1 subunit gamma)
- Slc38a4 (solute carrier family 38, member 4)
- Fxyd2 (FXYD domain-containing ion transport regulator 2)
- Atp1b1 (ATPase Na+/K+ transporting subunit beta 1)
- Slc22a6 (solute carrier family 22 member 6)
- Slc7a8 (solute carrier family 7 member 8)
- Slc6a20a (solute carrier family 6 member 20a)
- Slc14a2 (solute carrier family 14 member 2)
- Slc7a5 (solute carrier family 7 member 5)
- Atp1a3 (ATPase Na+/K+ transporting subunit alpha 3)
- Nr3c2 (nuclear receptor subfamily 3, group C, member 2)
- Slc7a9 (solute carrier family 7 member 9)
- Slc3a1 (solute carrier family 3 member 1)
- Slc12a3 (solute carrier family 12 member 3)
- Clcnkb (chloride voltage-gated channel Kb)
- Slc12a1 (solute carrier family 12 member 1)
- Atp1a4 (ATPase Na+/K+ transporting subunit alpha 4)
- Slc7a6 (solute carrier family 7 member 6)
- Slc22a2 (solute carrier family 22 member 2)
- Scnn1a (sodium channel epithelial 1 subunit alpha)
- Scnn1b (sodium channel epithelial 1 subunit beta)
- Slc3a2 (solute carrier family 3 member 2)

Pathway: Lysinuric Protein Intolerance
Identifier: SMP0000197
